Organism: Homo sapiens
Source: TFLink, small-scale evidence

Targets (2):
- HSP90AA1 (heat shock protein 90 alpha family class A member 1): inferred by curator [TRRUST]; PMID 15818685, 29087512
- HPSE (heparanase): inferred by curator [TRRUST]; PMID 16112651, 29087512

Transcription factor: POU4F1 (POU class 4 homeobox 1)
